Organism: Mus musculus
Source: Mouse Genome Informatics, Mammalian Phenotype annotations of single-gene genotypes

Genes whose perturbation gives this phenotype (2):
- Crh (corticotropin releasing hormone): Crh<tm1Maj>/Crh<tm1Maj> PMID:15033910
- Bmal1 (basic helix-loop-helix ARNT like 1): Bmal1<tm1Bra>/Bmal1<tm1Bra> PMID:17360665

Further genes annotated to more specific terms (18):
Acvrl1, Adcyap1, Arrdc3, C2cd5, Chga, Dbh, Egln3, Fto, Mc2r, Npas2, Nppa, Nr3c1, Pomc, Rims2, Slc6a2, Vav2, Vav3, Vgf

Phenotype: abnormal circulating adrenaline level
aberrant concentration in the blood of a catecholamine hormone that stimulates the adrenergic receptors and that causes systemic vasoconstriction and gastrointestinal relaxation, stimulates the heart, and dilates bronchi and cerebral vessels
Identifier: MP:0005660
Parent terms: is a abnormal adrenaline level; is a abnormal circulating hormone level
Child terms with annotated genes: absent circulating adrenaline (2); decreased circulating adrenaline level (10); increased circulating adrenaline level (8)
